# regulation of chemokine (C-X-C motif) ligand 2 production

Organism: Sus scrofa
Source: Gene Ontology annotations
Aspect: biological process
Evidence codes: IEA electronic annotation

Any process that modulates the frequency, rate or extent of chemokine (C-X-C motif) ligand 2 production.

Genes annotated directly (1):
- F2RL1 (F2R like trypsin receptor 1): involved in, IEA

Further genes annotated to more specific terms (7):
- CD74 (CD74 molecule)
- MIF (macrophage migration inhibitory factor)
- OAS1 (2'-5'-oligoadenylate synthetase 1)
- TGFB1 (transforming growth factor beta 1)
- TIRAP (TIR domain containing adaptor protein)
- TLR4 (toll like receptor 4)
- TNF (tumor necrosis factor)

Identifier: GO:2000341
Synonyms: regulation of CXCL2 production; regulation of MIP-2 production; regulation of MIP2 production; regulation of SCYB2 production
Parent terms: is a regulation of chemokine production
Regulates: regulates chemokine (C-X-C motif) ligand 2 production
Child terms with annotated genes: negative regulation of chemokine (C-X-C motif) ligand 2 production (1); positive regulation of chemokine (C-X-C motif) ligand 2 production (6)
